Organism: Xenopus tropicalis
Source: Alliance of Genome Resources disease annotations
Evidence codes: IEA electronic annotation

Associated genes (1):
- stag2 (STAG2 cohesin complex component): implicated via orthology, IEA based on STAG2 (Hsa)

Disease: Holoprosencephaly 13, X-linked
A holoprosencephaly characterized by midline developmental defects that mainly affect the brain and craniofacial structure that has material basis in heterozygous mutation in the STAG2 gene on chromosome Xq25.
Identifier: DOID:0060954
Synonyms: Holoprosencephaly 13; HPE13
Parent terms: is a X-linked dominant disease; is a X-linked recessive disease; is a holoprosencephaly
